# tRNA-specific adenosine-37 deaminase activity

Organism: Bos taurus
Source: Gene Ontology annotations
Aspect: molecular function
Evidence codes: IEA electronic annotation

Catalysis of the reaction: adenosine-37 + H2O = inosine-37 + NH4+, in a tRNA-Ala molecule.

Genes annotated directly (1):
- ADAT1 (adenosine deaminase tRNA specific 1): enables, IEA

Identifier: GO:0043829
Synonyms: tRNA(Ala)-A37 deaminase activity; tRNA-specific adenosine deaminase 1
Parent terms: is a tRNA-specific adenosine deaminase activity
